# abnormal lens polarity

Organism: Mus musculus
Source: Mouse Genome Informatics, Mammalian Phenotype annotations of single-gene genotypes

failure of normal orientation of the lens during development

Genes whose perturbation gives this phenotype (1):
- Apaf1 (apoptotic peptidase activating factor 1): Apaf1<Gt(IRESBetageo)XIX18Pgr>/Apaf1<Gt(IRESBetageo)XIX18Pgr> PMID:9753320

Further genes annotated to more specific terms (3):
- Rxra (retinoid X receptor alpha)
- Aldh1a3 (aldehyde dehydrogenase family 1, subfamily A3)
- Rybp (RING1 and YY1 binding protein)

Identifier: MP:0001308
Synonyms: abnormal lens polarization
Parent terms: is a abnormal lens topology
Child terms with annotated genes: ventral rotation of lens (3)
